macrophage (part 2 of 3)
Sus scrofa, TISSUES (Jensen lab), experiments channel; confidence from 1 to 5

Relatively long-lived phagocytic cell of mammalian tissues, derived from blood monocyte. Macrophages from different sites have distinctly different properties. Main types are peritoneal and alveolar macrophages, tissue macrophages (histiocytes), Kupffer cells of the liver, and osteoclasts. In response to foreign materials may become stimulated or activated. Macrophages play an important role in killing of some bacteria, protozoa, and tumour cells, release substances that stimulate other cells of the immune system, and are involved in antigen presentation. May further differentiate within chronic inflammatory lesions to epithelioid cells or may fuse to form foreign body giant cells or Langhans giant cells.

Identifier: BTO:0000801
Parent terms: part of immune system
Child terms with annotated genes: alveolar macrophage (8677)
Aspect: BrendaTissueOBO

Genes annotated directly: confidence 1, Array, continued:
STK32C STK33 STMN2 STN1 STOML1 STOML2 STON2 STOX1 STPG3 STRA6 STRA8 STRBP STRIP1 STRIP2 STS-2 STX12 STX1A STX1B STXBP6 STYK1 STYXL1 SUGCT SUGP2 SUGT1 SULT2A1
SUMF1 SUMO3 SUN1 SUSD1 SUSD4 SV2A SV2B SVOP SWT1 SYBU SYCE1 SYCE1L SYCE2 SYCE3 SYCN SYCP2 SYDE2 SYN1 SYN2 SYNC SYNDIG1L SYNE3 SYNGR3 SYNGR4 SYNJ2
SYNPO2 SYNRG SYP SYPL2 SYT1 SYT11 SYT13 SYT17 SYT2 SYT3 SYT9 SYTL1 SYTL2 SYTL3 SYTL5 TAB1 TAC4 TACC3 TACO1 TACR2 TACSTD2 TADA1 TAF11 TAF12 TAF13
TAF1A TAF1B TAF1C TAF1D TAF3 TAF5 TAF8 TAFA3 TAGLN TAGLN3 TAMALIN TANC1 TARBP2 TAS1R1 TAS1R3 TASOR2 TBC1D10B TBC1D12 TBC1D14 TBC1D17 TBC1D19 TBC1D25 TBC1D31 TBC1D7 TBC1D8
TBC1D8B TBCCD1 TBK1 TBKBP1 TBR1 TBX15 TBX18 TBX19 TBX2 TBX20 TBX3 TBX4 TCAF1 TCAP TCEAL1 TCEAL4 TCEAL8 TCEANC2 TCF15 TCF19 TCF21 TCF23 TCF7L1 TCFL5 TCHHL1
TCHP TCL1A TCL1B TCP11L2 TCTN2 TCTN3 TDP1 TDRD1 TDRD9 TDRKH TEAD3 TECPR1 TECPR2 TEDC2 TEDDM1 TEKT5 TEN1 TENM1 TENT4A TENT5B TERT TES TESK2 TESPA1 TEX14
TEX2 TEX30 TEX44 TEX52 TEX9 TFAP2A TFCP2L1 TFDP1 TFF2 TFF3 TFPI TFR2 TGFA TGFB2 TGFBR3 TGM1 TGM3 TGM5 TGS1 THAP1 THAP5 THAP6 THAP7 THAP9 THBD
THBS3 THNSL1 THNSL2 THSD1 THSD7A THTPA THUMPD1 THUMPD2 THY1 TIAM2 TICAM1 TICAM2 TICRR TIE1 TIFA TIMD4 TIMELESS TIMM22 TIMM29 TIMM8A TIMM8B TIMP4 TINAGL1 TIPE3 TIRAP
TJAP1 TJP2 TKTL2 TLCD1 TLCD3B TLDC2 TLE1 TLE2 TLE3 TLL1 TLL2 TLN2 TLR5 TLX1 TM4SF20 TM4SF4 TMA16 TMC3 TMC4 TMC5 TMCC2 TMCO4 TMED9 TMEFF2 TMEM101
TMEM102 TMEM107 TMEM108 TMEM109 TMEM114 TMEM116 TMEM130 TMEM132B TMEM132C TMEM132E TMEM138 TMEM139 TMEM143 TMEM145 TMEM14A TMEM151A TMEM158 TMEM163 TMEM170B TMEM176A TMEM177 TMEM178A TMEM178B TMEM183A TMEM187
TMEM198 TMEM204 TMEM208 TMEM213 TMEM220 TMEM223 TMEM229A TMEM234 TMEM236 TMEM239 TMEM242 TMEM247 TMEM25 TMEM252 TMEM255B TMEM26 TMEM266 TMEM270 TMEM35A TMEM40 TMEM42 TMEM44 TMEM45B TMEM51 TMEM52
TMEM54 TMEM63C TMEM74 TMEM79 TMEM82 TMEM86A TMEM86B TMEM89 TMEM8B TMEM95 TMF1 TMOD2 TMPRSS4 TMPRSS5 TMPRSS6 TMTC1 TMTC2 TNC TNFAIP1 TNFAIP8 TNFRSF12A TNFRSF19 TNFRSF4 TNFSF11 TNFSF13
TNFSF4 TNIP2 TNIP3 TNK2 TNN TNNC2 TNNI1 TNNI3 TNNT1 TNNT2 TNP2 TNR TNS2 TNS4 TNXB TOE1 TOM1L1 TOMM20L TOMM40L TOMM7 TOPORS TOR2A TOX TOX3 TP53BP2
TP53I13 TP53I3 TP73 TPBG TPK1 TPM1 TPM2 TPM4 TPRG1 TPRG1L TPRKB TPT1 TRAF2 TRAF3IP3 TRAF4 TRAIP TRAPPC12 TRAPPC13 TRAT1 TRDN TREX2 TRH TRHDE TRIB3 TRIM10
TRIM13 TRIM15 TRIM3 TRIM32 TRIM4 TRIM40 TRIM41 TRIM42 TRIM44 TRIM45 TRIM59 TRIM67 TRIM7 TRIM72 TRIP4 TRIP6 TRMO TRMT10B TRMT10C TRMT11 TRMT13 TRMT1L TRMT2B TRMT61B TRMT9B
TRMU TRNAU1AP TRNT1 TROAP TRPC1 TRPC3 TRPC4 TRPM6 TRPM8 TRPV3 TRPV5 TSC2 TSC22D4 TSEN2 TSEN34 TSGA10 TSKS TSLIG3B TSLIG3C TSPAN1 TSPAN11 TSPAN18 TSPAN5 TSPAN7 TSPAN9
TSPO2 TSSK2 TSSK3 TSSK4 TST TSTD1 TSTD3 TTBK2 TTC14 TTC16 TTC21A TTC21B TTC24 TTC27 TTC36 TTC38 TTC39A TTC39B TTC39C TTC5 TTC9B TTF1 TTK TTLL3 TTLL4
TTLL7 TTLL8 TTR TTYH1 TUB TUBA8 TUBD1 TUBE1 TUBGCP5 TUBGCP6 TUFT1 TULP3 TUSC1 TUSC3 TXLNB TXLNG TXNDC16 TXNDC17 TXNDC9 TXNL4A TXNRD3 TYRO3 TYW1 TYW3 TYW5
UBA5 UBAC2 UBAP1 UBASH3A UBE2B UBE2O UBE2QL1 UBE2V1 UBE3A UBIAD1 UBOX5 UBQLN3 UBR7 UBXN10 UBXN2A UBXN8 UCHL1 UFSP2 UGT1A6 UHRF1 UIMC1 ULK2 ULK3 UMOD UNC13B
UNC45A UNC5D UNC80 UNCX UNG UNKL UPF2 UPK1A UPK2 UPK3A UPK3BL2 UQCC1 URAD URB2 URGCP URM1 USH1G USP11 USP13 USP19 USP2 USP28 USP35 USP36 USP40
USP43 USP46 USP47 USP49 UTF1 UTP15 UTP18 UTS2 VAMP1 VAMP2 VANGL2 VASH2 VASN VAT1L VAV2 VAX2 VDAC1 VENTX VGF VGLL2 VGLL3 VGLL4 VILL VIPR1 VIPR2
VIT VLDLR VMO1 VNN3 VPREB1 VPS13A VPS37B VPS37D VPS8 VSIG10L VSIG8 VSTM1 VSTM2A VSTM2B VSTM2L VSTM4 VSTM5 VSX2 VWA1 VWA2 VWA7 VWC2 VWC2L VWF VXN
WAP WARS2 WASF3 WASL WBP2 WDR24 WDR27 WDR3 WDR31 WDR33 WDR35 WDR38 WDR45 WDR54 WDR6 WDR64 WDR73 WDR74 WDR81 WDR87 WDR89 WDR90 WDR97 WEE2 WFDC1
WFDC3 WFDC5 WFIKKN2 WHRN WIPF3 WNK2 WNK3 WNT1 WNT10B WNT2 WNT2B WNT3 WNT4 WNT5B WNT7A WNT7B WNT8B WNT9B WRAP53 WRAP73 WRN WRNIP1 WWC1 WWC2 WWTR1
XDH XIRP2 XKR4 XKR5 XKR7 XKRX XPA XRCC1 XRCC2 XRCC3 XRRA1 XYLB XYLT2 YAP1 YBX2 YDJC YEATS4 YIF1B YOD1 YTHDC2 ZACN ZAN ZAP70 ZBTB1 ZBTB10
ZBTB12 ZBTB16 ZBTB18 ZBTB26 ZBTB3 ZBTB32 ZBTB35 ZBTB37 ZBTB48 ZBTB49 ZBTB7B ZBTB8A ZBTB8B ZC2HC1A ZC3H12B ZC3H3 ZC3H6 ZC3HC1 ZCCHC24 ZCCHC4 ZCCHC8 ZCRB1 ZDHHC1 ZDHHC14 ZDHHC15
ZDHHC19 ZDHHC2 ZDHHC22 ZDHHC23 ZDHHC24 ZDHHC8 ZFAND2A ZFAT ZFHX2 ZFHX4 ZFP1 ZFP28 ZFP30 ZFP69B ZFP92 ZFPM2 ZFTRAF1 ZFYVE19 ZFYVE28 ZFYVE9 ZGRF1 ZIC1 ZIC3 ZIC5 ZKSCAN2
ZKSCAN4 ZKSCAN5 ZKSCAN8 ZMAT1 ZMAT4 ZMAT5 ZMYND10 ZMYND12 ZMYND15 ZNF10 ZNF133 ZNF143 ZNF146 ZNF174 ZNF175 ZNF18 ZNF182 ZNF184 ZNF2 ZNF200 ZNF202 ZNF205 ZNF213 ZNF215 ZNF23
ZNF235 ZNF239 ZNF25 ZNF250 ZNF26 ZNF263 ZNF268 ZNF274 ZNF276 ZNF277 ZNF283 ZNF287 ZNF32 ZNF322 ZNF335 ZNF34 ZNF35 ZNF354B ZNF365 ZNF366 ZNF367 ZNF385B ZNF395 ZNF410 ZNF423
ZNF438 ZNF449 ZNF45 ZNF451 ZNF467 ZNF48 ZNF484 ZNF503 ZNF507 ZNF512 ZNF514 ZNF518A ZNF524 ZNF536 ZNF541 ZNF572 ZNF575 ZNF576 ZNF582 ZNF583 ZNF584 ZNF606 ZNF613 ZNF622 ZNF624
ZNF629 ZNF646 ZNF648 ZNF655 ZNF662 ZNF668 ZNF671 ZNF674 ZNF684 ZNF687 ZNF7 ZNF704 ZNF711 ZNF76 ZNF770 ZNF777 ZNF783 ZNF784 ZNF786 ZNF787 ZNF789 ZNF804A ZNF81 ZNF827 ZNF830
ZNF839 ZNG1 ZNHIT6 ZP2 ZP3 ZPBP ZPR1 ZRANB3 ZSCAN12 ZSCAN20 ZSCAN26 ZSWIM1 ZSWIM3 ZSWIM5 ZSWIM8 ZSWIM9 ZUP1 ZW10 ZWILCH

Genes annotated directly: confidence 2, Array (4616):
A0A286ZHX0_PIG A0A286ZS34_PIG A0A287ATV8_PIG A0A287AW63_PIG A0A287B5Q2_PIG A0A287B6P1_PIG A0A287BGX5_PIG A0A5G2QBT0_PIG A0A5G2QK97_PIG A0A5G2QKX6_PIG A0A5G2QZ01_PIG A0A5G2R693_PIG A0A5G2RBJ3_PIG AAGAB AAK1 AAMP AAR2 AARS1 AASDH AATF ABCA1 ABCB1 ABCB10 ABCB8 ABCB9
ABCC1 ABCC5 ABCD1 ABCF1 ABCF2 ABCF3 ABCG2A ABHD11 ABHD13 ABHD14A ABHD17C ABHD3 ABHD4 ABHD5 ABHD6 ABITRAM ABL2 ABLIM1 ABRACL ABRAXAS2 ABTB1 ACAA2 ACACA ACADL ACADM
ACADS ACADSB ACADVL ACAT2 ACBD3 ACBD5 ACIN1 ACOT9 ACOX3 ACP1 ACP3 ACP6 ACSF2 ACSL3 ACSS1 ACSS3 ACTA2 ACTC1 ACTL6A ACTR8 ACVR1 ACVR1B ACVR2B ACVRL1 ACY1
ADAM10 ADAM15 ADAM19 ADAM8 ADAM9 ADAMTS10 ADAMTS13 ADAMTSL4 ADAP1 ADAP2 ADAR ADCK5 ADCY1 ADCY9 ADCYAP1R1 ADD1 ADGB ADGRE4 ADGRG1 ADGRG6 ADGRL1 ADGRL2 ADH5 ADIPOR2 ADK
ADNP2 ADO ADORA2A ADPGK ADPRS ADRA2A ADSL ADSS2 AEBP1 AEBP2 AFDN AFF2 AFF4 AFG2A AFG2B AFTPH AGA AGAP1 AGAP2 AGER AGK AGL AGO1 AGO2 AGO4
AGPAT1 AGPAT2 AGPAT3 AGPAT4 AGPAT5 AGTRAP AHCTF1 AHCYL1 AHCYL2 AHNAK AHNAK2 AHR AHRR AIFM1 AIFM2 AIG1 AK2 AK4 AKAP10 AKAP11 AKAP13 AKAP17B AKAP5 AKIRIN1 AKIRIN2
AKR1B1 AKR7A2 AKT1S1 AKTIP ALAS1 ALCAM ALDH1L2 ALDH3A2 ALDH4A1 ALDH6A1 ALDH9A1 ALG10 ALG11 ALG2 ALG5 ALG6 ALG8 ALKBH5 ALKBH6 ALMS1 ALPK1 ALS2 AMBN AMDHD2 AMFR
AMIGO3 AMMECR1 AMOT AMOTL1 AMPD3 ANAPC1 ANAPC10 ANAPC11 ANAPC13 ANAPC15 ANAPC16 ANAPC2 ANAPC4 ANAPC5 ANAPC7 ANG ANGEL1 ANKFY1 ANKH ANKIB1 ANKLE2 ANKRD10 ANKRD11 ANKRD12 ANKRD13A
ANKRD13C ANKRD16 ANKRD27 ANKRD28 ANKRD40 ANKRD44 ANKRD49 ANKRD50 ANKRD60 ANKRD9 ANLN ANO10 ANO6 ANOS1-2 ANP32A ANP32E ANTKMT ANTXR1 ANXA6 ANXA7 AOPEP AP1B1 AP1S1 AP2A1 AP2B1
AP2S1 AP3S2 AP4E1 AP4S1 AP5S1 AP5Z1 APAF1 APBB2 APCDD1L APEH APEX2 APMAP APOA4 APOBEC3B APOD APOE APOO APPBP2 APPL2 AQP5 AQP9 ARAF ARAP1 AREL1 ARF5
ARFGEF1 ARFGEF3 ARFIP1 ARG2 ARGLU1 ARHGAP12 ARHGAP17 ARHGAP18 ARHGAP21 ARHGAP24 ARHGAP25 ARHGAP30 ARHGAP32 ARHGAP35 ARHGAP36 ARHGAP4 ARHGAP45 ARHGAP5 ARHGAP6 ARHGDIB ARHGEF11 ARHGEF12 ARHGEF17 ARHGEF6 ARHGEF7
ARHGEF9 ARID1A ARID1B ARID4A ARID5A ARID5B ARIH2 ARL1 ARL11 ARL15 ARL2 ARL2BP ARMC1 ARMCX2 ARMCX3 ARMH3 ARPC1A ARPC3 ARPC5L ARPIN ARSB ARSL ASAP1 ASB1 ASB13
ASB7 ASCC1 ASCC2 ASCC3 ASF1B ASH1L ASH2L ASIC1 ASL ASPA ASPDH ASPH ASPHD2 ASPNAT ASTE1 ASXL1 ASXL2 ATAD2 ATAD2B ATE1 ATF2 ATF7 ATF7IP ATG13 ATG2A
ATG2B ATG3 ATG4C ATG5 ATG7 ATG9A ATIC ATL2 ATL3 ATN1 ATOSA ATOSB ATP10D ATP11B ATP11C ATP1A4 ATP23 ATP2B3 ATP2B4 ATP2C1 ATP5F1E ATP5MC3 ATP5MF ATP5PO ATP6V0A2
ATP6V0D2 ATP6V1C1 ATP6V1D ATP6V1F ATP6V1G3 ATP6V1H ATP7A ATP8A1 ATP8B4 ATP9A ATP9B ATPAF2 ATRN ATRX ATXN1L ATXN2L ATXN7 ATXN7L1 ATXN7L3 AUH AUP1 AURKA AURKB AVEN AVPI1
AZI2 AZIN2 B3GALNT2 B3GLCT B3GNT5 B4GALNT1 B4GALNT2 B4GALT3 BABAM1 BABAM2 BACC1 BACE1 BACH1 BAG1 BAG2 BAG3 BAG5 BAIAP2 BAIAP2L2 BANK1 BAP1 BAX BAZ1A BAZ1B BAZ2A
BAZ2B BBC3 BBLN BBS4 BCAP29 BCAP31 BCAR3 BCAS3 BCAT1 BCAT2 BCKDK BCL10 BCL11B BCL2A1 BCL2L1 BCL2L11 BCL2L13 BCL2L14 BCL3 BCL6 BCL7B BCL9L BCLAF3 BCOR BCR
BDH2 BDP1 BECN1 BFAR BGN BHLHE41 BICD2 BICDL1 BICRAL BID BIN1 BIN2 BIN3 BLMH BLOC1S1 BLOC1S2 BLOC1S5 BLTP1 BLTP3A BLVRB BLZF1 BMI1 BMP2K BMP7 BMPR1A
BMS1 BNC2 BNIP1 BNIP2 BOC BOD1L1 BOLA1 BOLA3 BPNT1 BPNT2 BRAF BRCA1 BRD10 BRD3 BRD4 BRD7 BRI3BP BRICD5 BRIX1 BROX BRPF1 BSCL2 BSDC1 BTAF1 BTBD1
BTBD3 BTBD7 BTBD9 BTD BTG1 BTG3 BTRC BUD13 BUD23 BYSL C11orf52 C11orf54 C12H17orf75 C12orf29 C12orf4 C12orf49 C14H12orf43 C14orf119 C15H2orf69 C15orf48 C16orf58 C18orf25 C19orf12 C1GALT1 C1orf112
C1orf131 C1orf198 C1orf21 C1orf53 C1orf74 C1QL4 C1QTNF1 C1QTNF2 C1QTNF6 C2 C20orf194 C20orf27 C2CD2L C2CD3 C2CD5 C2orf76 C3H2orf42 C5orf24 C6H19orf33 C6orf62 C6orf89 C7orf25 C8orf37 C8orf82 C9
C9orf72 CA13 CA2 CA5B CAB39 CAB39L CABIN1 CABLES1 CACNA1I CACNG4 CACNG8 CALCOCO1 CALCOCO2 CALHM2 CALHM6 CALU CAMK1 CAMK2D CAMK2G CAMKK1 CAMKK2 CAMSAP1 CAMSAP2 CAMTA2 CAND1
CAPN15 CAPN7 CAPZA1 CARHSP1 CARM1 CARNMT1 CASC3 CASK CASP10 CASP3 CASP8 CASP8AP2 CASP9 CASS4 CASTOR1 CAVIN3 CBFA2T2 CBR4 CBX3 CBX5 CC2D1B CCAR1 CCDC107 CCDC127 CCDC186
CCDC39 CCDC43 CCDC47 CCDC50 CCDC59 CCDC6 CCDC69 CCDC71 CCDC71L CCDC82 CCDC88A CCDC88C CCDC90B CCDC93 CCDC97 CCHCR1 CCL2 CCL3L1 CCL8 CCM2 CCNB2 CCNC CCNDBP1 CCNE1 CCNE2
CCNG2 CCNH CCNI CCNK CCNL2 CCNT1 CCNYL1 CCPG1 CCR5 CCSAP CCSER2 CCT2 CCT3 CCT5 CCT6A CCT7 CCT8 CD101 CD109 CD14 CD180 CD1D CD2 CD209 CD22
CD274 CD28 CD2AP CD2BP2 CD300C CD300LB CD302 CD3D CD4 CD40 CD44 CD55 CD63 CD72 CD79A CD80 CD99L2 CDAN1 CDC14A CDC25A CDC25B CDC26 CDC27 CDC42EP4 CDC5L
CDC7 CDC73 CDCA7 CDCA7L CDH22 CDK10 CDK12 CDK13 CDK14 CDK16 CDK18 CDK19 CDK20 CDK2AP1 CDK5RAP2 CDK5RAP3 CDK6 CDK7 CDK8 CDK9 CDKL5 CDKN1A CDKN1B CDKN2A CDKN2AIP
CDKN2B CDKN2C CDS1 CDS2 CDYL CEBPA CEBPG CEBPZ CELSR1 CENATAC CENPA CENPC CENPE CENPI CENPK CENPM CEP104 CEP164 CEP192 CEP20 CEP295 CEP350 CEP41 CEP43 CEP76
CEP85 CEP95 CERS5 CERS6 CETN2 CFAP97 CFP CGRRF1 CH25H CHCHD2 CHCHD3 CHCHD4 CHCHD5 CHD2 CHD4 CHD6 CHD7 CHD8 CHDH CHGA CHI3L1 CHI3L2 CHIC2 CHM CHMP1A
CHMP2A CHMP3 CHMP4B CHMP5 CHORDC1 CHPF2 CHPT1 CHRNA9 CHST10 CHST11 CHST12 CHST15 CHST2 CHST3 CHSY1 CHUK CHURC1 CIAO1 CIAO2B CIAPIN1 CIB1 CIC CIDEB CIITA CILK1
CINP CISD3 CITED1 CITED2 CITED4 CIZ1 CKAP2 CKB CLASP2 CLCC1 CLCN3 CLCN5 CLCN6 CLDN3 CLDN5 CLEC11A CLEC16A CLIC2 CLIC4 CLIP1 CLIP2 CLK1 CLK2 CLN5 CLN8
CLNS1A CLOCK CLPB CLPTM1L CLPX CLSTN1 CLUH CMAH CMAS CMBL CMIP CMKLR1 CMPK1 CMPK2 CMTM6 CMTM7 CMTR1 CMTR2 CNGB1 CNIH1 CNNM2 CNNM3 CNNM4 CNOT11 CNOT2
CNOT3 CNOT4 CNOT6L CNOT7 CNOT8 CNP CNPPD1 CNPY3 CNRIP1 CNTF CNTLN COA4 COG1 COG2 COG4 COG5 COG6 COG7 COG8 COL11A2 COL18A1 COL22A1 COL2A1 COL5A1 COL6A1
COL6A2 COL6A3 COMMD1 COMMD4 COMMD8 COPB2 COPS2 COPS3 COPS4 COPS5 COPS7A COPS8 COPS9 COPZ2 COQ10B COQ2 COQ4 COQ5 COQ6 COQ9 CORO1C CORO2B COX10 COX15 COX17
COX18 COX5B COX6B1 COX7A2 CPD CPEB2 CPEB3 CPEB4 CPLX1 CPNE1 CPNE3 CPOX CPSF2 CPSF4 CPSF6 CPT1B CPT2 CRACD CRAMP1 CRAT CRB2 CRBN CREB1 CREB3 CREB3L2
CREB5 CREBBP CREBRF CREBZF CRELD1 CRHR1 CRIM1 CRKL CRLF3 CROT CRTC2 CRTC3 CRYAB CRYBB3 CRYBG1 CRYGN CRYL1 CRYZL1 CSDC2 CSK CSNK1G1 CSRNP1 CSTF1 CSTF2T CSTF3
CTBP2 CTDNEP1 CTDP1 CTDSP2 CTDSPL CTF1 CTIF CTNNBL1 CTNS CTPS2 CTSO CTTNBP2NL CUL2 CUL4B CUTA CUX1 CUX2 CWC22 CWC25 CWF19L2 CXCL10 CXCL11 CXCL13 CXCL9 CXCR4
CXorf21 CXorf38 CXXC1 CYB561 CYB5A CYB5R1 CYB5R3 CYBC1 CYC1 CYFIP2 CYGB CYP21A1 CYP2A19 CYP2D6 CYP2J34 CYP4V2 CYP51A1 CYRIA CYRIB CYTH2 CYTH4 CYTIP CZIB DAAM1 DAAM2
DACT2 DAG1 DAGLA DALRD3 DAPP1 DARS1 DAZAP1 DBF4 DBNL DBT DCAF1 DCAF11 DCAF12 DCAF13 DCAF17 DCAF6 DCAF8 DCAKD DCBLD1 DCHS1 DCLRE1B DCP1B DCT DCTD DCTN1
DCTN2 DCTN3 DCTN5 DCUN1D3 DCUN1D5 DDHD1 DDHD2 DDR1 DDX1 DDX10 DDX17 DDX18 DDX21 DDX24 DDX28 DDX3X DDX42 DDX47 DDX50 DDX52 DDX54 DDX55 DDX56 DDX60 DECR1
DEF8 DEK DELE1 DENND10 DENND1A DENND1B DENND2D DENND4A DENND4B DENND4C DENND6A DEPDC5 DERL1 DESI2 DET1 DFFA DGAT1 DGCR2 DGCR8 DGKD DGKH DGKQ DGUOK DHDDS DHFR
DHRS7 DHRS9 DHTKD1 DHX15 DHX16 DHX32 DHX35 DHX37 DHX57 DHX58 DIABLO DIAPH2 DICER1 DIP2B DIP2C DIPK1A DIS3L2 DISP1 DLAT DLD DLG1 DLG5 DLGAP4 DLK2 DLL1
DLST DMAP1 DMTF1 DMXL1 DMXL2 DNAI3 DNAJA1 DNAJA2 DNAJA3 DNAJB11 DNAJB12 DNAJB14 DNAJB2 DNAJB4 DNAJB5 DNAJB9 DNAJC1 DNAJC10 DNAJC13 DNAJC14 DNAJC16 DNAJC2 DNAJC7 DNAJC8 DNM3
DNMBP DNMT3B DNPEP DNTTIP2 DOCK1 DOCK10 DOCK11 DOCK2 DOCK4 DOCK5 DOCK7 DOK1 DOK2 DOLPP1 DONSON DOP1B DPCD DPEP1 DPH5 DPM2 DPP6 DPP8 DPP9 DPY19L3 DPYD
DR1 DRAM1 DRG1 DROSHA DSE DTL DTNA DTNB DTNBP1 DTX3L DUS1L DUSP11 DUSP12 DUSP16 DUSP18 DUSP28 DUSP3 DXO DYNC1I1 DYNC1I2 DYNC1LI1 DYNC1LI2 DYNLL1 DYNLL2 DYNLT1
DYNLT3 DYRK1B DYRK2 DYRK3 E2F1 E2F3 E2F4 E2F6 EAPP EBAG9 EBF3 EBNA1BP2 EBP ECD ECH1 ECHDC1 ECHS1 ECI2 ECPAS EDC3 EDC4 EDDM3B EDEM2 EDEM3 EDF1
EDRF1 EEF1AKMT3 EEF1B2 EEF1D EEF2 EEF2K EEFSEC EEIG2 EFCAB14 EFHD1 EFL1 EFR3A EFTUD2 EGFL8 EGLN1 EGLN2 EGR2 EHD1 EHD4 EHHADH EHMT2 EIF1 EIF1AD EIF1AY EIF1B
EIF2AK1 EIF2AK2 EIF2AK3 EIF2B1 EIF2B2 EIF2B5 EIF2D EIF2S1 EIF3A EIF3D EIF3E EIF3I EIF3J EIF4A2 EIF4A3 EIF4E2 EIF4E3 EIF4ENIF1 EIF5B ELF2 ELF4 ELL ELL2 ELMO2 ELMOD2
ELN ELOB ELOVL1 ELP2 ELP3 EMC1 EMC10 EMC2 EMC3 EMC8 EMG1 EMILIN2 EML4 EMP2 EMSY EMX2 EN2 ENG ENOPH1 ENOX2 ENSA ENTPD4 ENTPD5 ENTPD6 ENTREP3
EOGT EP300 EP400 EPAS1 EPB41 EPB41L1 EPB41L3 EPC1 EPC2 EPHA4 EPHB3 EPHX2 EPHX3 ERC1 ERFE ERG ERGIC1 ERGIC3 ERH ERI3 ERLEC1 ERLIN2 ERMAP ERMP1 ERO1A
ERP29 ESCO1 ESCO2-2 ESF1 ESPNL ESS2 ESYT1 ESYT2 ETFA ETFB ETFDH ETFRF1 ETHE1 ETS1 ETS2 ETV3 EVA1A EXD2 EXO1 EXOC5 EXOC6B EXOC7 EXOSC1 EXOSC10 EXOSC4
EXOSC6 EXOSC8 EXOSC9 EXTL3 EZR F10 F1RF63_PIG F1RHI4_PIG F1RIK6_PIG F1RJS7_PIG F1RN91_PIG F1RNZ2_PIG F1RW79_PIG F1RXG7_PIG F1S0K0_PIG F1S4M2_PIG F1SCQ0_PIG F1SDC8_PIG F8 F8A1 FAABTP FADS6 FAF1 FAH FAM102A
FAM114A2 FAM120A FAM120B FAM120C FAM135A FAM13A FAM149A FAM168A FAM199X FAM204A FAM20A FAM20B FAM3A FAM3C FAM43A FAM53B FAM53C FAM76A FAM89A FAM8A1 FANCD2 FANK1 FAR2 FARP1 FARSB
FAS FASTKD4 FAXC FBH1 FBRSL1 FBXL19 FBXL3 FBXL4 FBXL5 FBXO11 FBXO17 FBXO22 FBXO28 FBXO3 FBXO30 FBXO32 FBXO33 FBXO42 FBXO5 FBXO6 FBXO7 FBXO8 FBXO9 FBXW11 FBXW4
FBXW5 FCF1 FCHO2 FCHSD2 FCSK FDPS FECH FERMT2 FES FEZ2 FFAR2 FGD1 FGD3 FGD4 FGFR1OP2 FGFR2 FHIP2A FHL2 FHL3 FICD FIP1L1 FIS1 FITM2 FKBP14 FKBP15
FKBP4 FKBP5 FLAD1 FLNB FLOT2 FLRT2 FLVCR1 FMNL1 FMNL2 FMO5 FMR1 FNBP1 FNDC3A FOLR2 FOXE3 FOXJ3 FOXN2 FOXN4 FOXO1 FOXO4 FOXP3 FOXP4 FOXQ1 FPGS FRAS1
FRMD3 FRMD4A FRMD4B FRMD6 FRRS1 FRS2 FRY FSCN1 FTH1 FTSJ1 FUCA2 FUNDC1 FUNDC2 FUOM FUT8 FXR1 FXR2 FXYD5 FXYD6 FYB1 FYRD1 FYTTD1 FZD10 FZD5 FZD7
G6PC3 GAA GAB1 GABARAPL2 GABBR1 GADD45B GAK GAL3ST1 GALE GALK1 GALM GALNT1 GALNT2 GALNT7 GALR3 GALT GAMT GAN GAP43 GAPVD1 GAREM2 GARRE1 GARS1 GART GAS2L3
GAS7 GATA3 GATAD1 GATC GATM GBA2 GBE1 GBF1 GCA GCLC GCLM GCN1 GDAP1L1 GDAP2 GDPD5 GEMIN5 GFER GFM1 GFRA1 GFUS GGA1 GGA3 GGCX GGH GGNBP2
GGPS1 GGT1 GGTA1 GHITM GHR GHRHR GHSR GID8 GIGYF1 GIGYF2 GIMAP2 GIMAP6 GIMAP8 GINM1 GIT1 GIT2 GK GK5 GLB1L GLCE GLDN GLIPR2 GLIS2 GLO1 GLRX3
GLRX5 GLS GLT8D1 GLYCTK GMCL1 GMFG GMNN GMPPA GMPR2 GNA12 GNAI3 GNB1L GNB2 GNB5 GNL1 GNL2 GNL3L GNPAT GNPDA2 GNPTG GOLGA1 GOLGA3 GOLGA4 GOLIM4 GOLM1
GOLM2 GOLPH3L GOLT1B GOPC GORASP1 GORASP2 GOSR2 GOT1 GP1BB GPAA1 GPAM GPANK1 GPATCH2L GPBP1 GPBP1L1 GPC1 GPD2 GPER1 GPHN GPN1 GPR107 GPR108 GPR155 GPR180 GPR183
GPRIN1 GPS2 GPSM3 GRAMD1A GRAMD2A GREB1L GRIA3 GRIFIN GRIN2C GRIPAP1 GRSF1 GSC2 GSG1L GSK3A GSKIP GSPT1 GSS GSTK1 GSTO1 GSTZ1 GTF2A1 GTF2B GTF2E2 GTF2H3 GTF2I
GTF2IRD1 GTF3A GTF3C3 GTF3C4 GTF3C5 GTF3C6 GTPBP1 GTPBP2 GTPBP4 GUCA2B GUCD1 GUCY1B1 GYG1 GYPC H1-3 H2AC12 H2AC20 H2AC21 H2AW H2AZ1 HACE1 HADHA HADHB HAMP HAND2
HAUS6 HAUS7 HAX1 HBS1L HCCS HCFC1R1 HCFC2 HCK HCN3 HCST HDAC2 HDAC4 HDAC5 HDAC6 HDAC7 HDAC9 HDDC3 HDGF HDGFL3 HDHD2 HEATR1 HEATR5A HEATR5B HEBP1 HECA
HECTD1 HECTD2 HECTD3 HECTD4 HELB HELZ HEMK1 HERC1 HERC2 HERC4 HERC5 HERC6 HES7 HEXA HEXD HEXIM1 HHAT HHEX HIBADH HIC2 HIF1AN HIGD1A HIGD2A HINT1 HIP1
HIP1R HIPK3 HIPK4 HIRA HK1 HLCS HLTF HM13 HMBOX1 HMBS HMCES HMG20A HMGB1 HMGCL HMGCS1 HMGXB3 HMGXB4 HMOX2 HNF4A HNMT HNRNPA2B1 HNRNPAB HNRNPC HNRNPD HNRNPDL
HOOK3 HOPX HP HP1BP3 HPS1 HPS3 HPS4 HS1BP3 HS2ST1 HS6ST1 HS6ST2 HSD11B1 HSD17B10 HSD17B12 HSDL1 HSDL2 HSF1 HSF2BP HSF4 HSP90AA1 HSPA12A HSPA13 HSPA14 HSPB6 HSPBAP1
HSPE1 HSPH1 HTR7 HUS1 HYCC1 HYCC2 HYI HYKK HYOU1 HYPK I3L7K4_PIG I3LBH4_PIG I3LFU3_PIG I3LQ36_PIG IAH1 IARS1 IARS2 IBTK ICE1 ICE2 ICMT IDH3A IDH3B IDH3G IER3IP1
IFFO1 IFI35 IFI44 IFNAR2 IFRD1 IFT172 IFT46 IFT52 IGF1R IGF2BP2 IGF2BP3 IGFBP4 IGFBP5 IGSF3 IGSF6 IGSF8 IHH IKBIP IKBKB IKBKE IKBKG IKZF2 IKZF3 IKZF4 IKZF5
IL10 IL10RA IL13RA1 IL15RA IL17B IL17D IL17F IL17RC IL18BP IL1B IL23R IL6ST IL7R ILDR1 ILK ILKAP IMMT IMP4 IMPA1 INF2 ING4 INHA INIP INO80 INO80D
INPP4A INPP5A INPP5B INPP5D INPP5F INPP5J INPP5K INPPL1 INTS1 INTS12 INTS14 INTS2 INTS3 INTS4 INTS6 INTS7 INTS9 INVS IP6K1 IPO13 IPO4 IPO9 IQCE IQSEC1 IRAG1
IRAK1 IRAK4 IREB2 IRF1 IRF2 IRF3 IRF9 IRS1 ISG12(A) ISG20L2 ITGA10 ITGA2B ITGA3 ITGA4 ITGA5 ITGA6 ITGAL ITGAV ITGB1 ITGB1BP1 ITGB5 ITPK1 ITPRIP ITSN1 ITSN2
IVD IVNS1ABP JADE2 JAG1 JAK2 JAML JARID2 JAZF1 JMJD1C JMJD6 JMJD8 JPT1 JUNB JUP K7GKB8_PIG K7GSB8_PIG KALRN KANK4 KANSL1 KANSL2 KANSL3 KAT14 KAT2A KAT6A KAT6B
KAT7 KAT8 KATNA1 KATNAL1 KATNIP KCMF1 KCNA3 KCNC2 KCNC3 KCNE5 KCNIP2 KCNJ2 KCNK13 KCNMB1 KCNN3 KCNN4 KCNQ4 KCTD1 KCTD10 KCTD2 KCTD20 KCTD3 KCTD5 KCTD6 KCTD9
KDELR1 KDELR3 KDM1A KDM2A KDM3A KDM4A KDM4C KDM5A KDM5B KDM5C KDM6A KDM7A KDM8 KHDC4 KHNYN KIAA1328 KIAA1549 KIAA1671 KIAA2013 KIF11 KIF13B KIF16B KIF1B KIF21B KIF24
KIF2A KIF3C KIF7 KIFAP3 KIFBP KIRREL1 KIT KIZ KLF13 KLF3 KLF5 KLF7 KLHDC10 KLHDC2 KLHDC3 KLHDC7B KLHL18 KLHL2 KLHL22 KLHL24 KLHL28 KLHL42 KLHL5 KLHL9 KMT2C
KMT2D KMT5A KPTN KRAS KRT10 KSR1 KTI12 KTN1 KYAT3 KYNU L3MBTL2 LACC1 LAMC1 LAMP1 LAMTOR1 LAMTOR2 LAMTOR4 LAPTM4B LAPTM5 LARP4 LARP4B LAS1L LATS1 LCLAT1 LCOR
LCORL LCP2 LDAH LDB1 LDLRAD3 LDLRAP1 LEMD3 LENG8 LEPROT LEPROTL1 LETM1 LGALS1 LGALS7 LGALSL LHB-2 LHFPL4 LHPP LIAS LIG3 LIMA1 LIMK1 LIMK2 LIMS1 LIN37 LIN52
LIN54 LIN7C LIPE LIX1L LMAN1 LMBR1L LMBRD1 LMF1 LMF2 LMNA LMNB2 LMO4-2 LNPK LNX2 LOC100152428 LOC100152536 LOC100153205 LOC100153598 LOC100154128 LOC100154179 LOC100155572 LOC100156664 LOC100157987 LOC100158069 LOC100511937
LOC100512195 LOC100512926 LOC100513346 LOC100513863 LOC100514282 LOC100515348 LOC100515534 LOC100515551 LOC100515643 LOC100517129 LOC100517649 LOC100518170 LOC100519177 LOC100520491 LOC100521688 LOC100521877 LOC100522225 LOC100522401 LOC100522569 LOC100523244 LOC100523310 LOC100524144 LOC100524431 LOC100524873 LOC100525350
LOC100620339 LOC100620521 LOC100621521 LOC100622590 LOC100622780 LOC100624086 LOC100624149 LOC100624152 LOC100624329 LOC100625810 LOC100626318 LOC100736566 LOC100736569 LOC100737265 LOC100737768 LOC100738642 LOC102158088 LOC102158693 LOC102159861 LOC102162486 LOC102164547 LOC102164863 LOC102165849 LOC102166678 LOC106504189
LOC106506400 LOC110255326 LOC110257159 LOC110258087 LOC110258620 LOC641352 LONP2 LONRF3 LPAR1 LPCAT1 LPGAT1 LPIN1 LPIN3 LRBA LRCH3 LRCH4 LRIG1 LRIG2 LRIG3 LRP10 LRP6 LRPPRC LRR1 LRRC20 LRRC27
LRRC3C LRRC40 LRRC41 LRRC45 LRRC47 LRRC57 LRRC58 LRRC8A LRRC8B LRRFIP1 LRRFIP2 LRRIQ4 LRRK1 LRRK2 LRRN4 LRTM2 LRWD1 LSG1 LSM1 LSM14A LSM2 LSM6 LSMEM2 LTA LTBR
LTN1 LTV1 LUC7L LUC7L3 LUZP1 LY9 LY96 LYAR LYN LYPLA1 LYSET LYZL6 LZIC LZTFL1 LZTR1 LZTS1 LZTS2 MAB21L3 MAD2L1 MAD2L1BP MAD2L2 MADCAM1 MADD MAFF MAGED1
MAGEF1 MAGI3 MAGT1 MAIP1 MAK16 MALT1 MAML2 MAML3 MAN1A1 MAN1A2 MAN1C1 MAN2A2 MANBA MANBAL MANEA MANF MAOA MAP1LC3A MAP1LC3B MAP2K4 MAP2K5 MAP3K1 MAP3K2 MAP3K20 MAP3K3
MAP3K7 MAP3K8 MAP3K9 MAP4K3 MAP4K4 MAP7D1 MAPK14 MAPK4 MAPK6 MAPK8 MAPKAPK2 MAPKAPK5 MAPKBP1 MAPRE2 MARCHF5 MARCHF6 MARCKS MARF1 MAST2 MASTL MAT2B MATN4 MAVS MAZ MBD2
MBD5 MBD6 MBIP MBNL2 MBOAT2 MBOAT7 MBTD1 MBTPS1 MBTPS2 MCAT MCCC2 MCEE MCFD2 MCM3 MCM3AP MCM4 MCM8 MCMBP MCOLN2 MCRS1 MCU MCUB MCUR1 MDC1 MDFIC
MDM2 MDM4 MDN1 ME2 ME3 MECP2 MED1 MED10 MED12 MED14 MED15 MED17 MED23 MED24 MED25 MED27 MED7 MED8 MED9 MEGF6 MEMO1 MEPCE MESD MESP2 MET
METAP1 METRNL METTL1 METTL13 METTL16 METTL2A METTL3 METTL6 METTL9 MEX3A MFAP3 MFGE8 MFN2 MFNG MFSD11 MFSD6 MFSD8 MGA MGAT2 MGAT5 MGLL MGMT MGRN1 MGST3 MIA3
MICAL1 MICAL3 MICU1 MID1IP1 MIER1 MIER3 MIF MIF4GD MIMS2 MINDY1 MINK1 MINPP1 MIOS MIR105-1 MIR1224 MIR130B MIR133B MIR1343 MIR149 MIR181A-1 MIR181B-2 MIR182 MIR185 MIR195 MIR210
MIR212 MIR23A MIR320 MIR326 MIR338 MIR342 MIR370 MIR503 MIR574 MIR7-2 MIR874 MIR935 MIS18BP1 MITF MKKS MKLN1 MKRN1 MKRN2 MLH1 MLKL MLLT10 MLLT11 MLST8 MLX MLXIP
MMAB MMGT1 MMP1 MMP12 MMP19 MMP2 MMS19 MMS22L MMUT MNAT1 MNDA MOB1B MOB3C MOB4 MOCOS MOCS1 MON1A MON1B MON2 MORC2 MORC3 MORF4L2 MORN4 MOSPD1 MOSPD3
MOV10 MPC2 MPDU1 MPHOSPH9 MPO MPPE1 MPPED2 MPZL1 MR1 MRAS MRC2 MREG MRM1 MROH1 MRPL1 MRPL10 MRPL13 MRPL14 MRPL18 MRPL19 MRPL20 MRPL24 MRPL3 MRPL35 MRPL38
MRPL39 MRPL43 MRPL45 MRPL47 MRPL48 MRPL49 MRPL52 MRPL53 MRPS15 MRPS18A MRPS18B MRPS2 MRPS21 MRPS22 MRPS24 MRPS26 MRPS31 MRPS34 MRPS35 MRPS6 MRPS7 MRRF MRTFA MRTFB MSANTD2
MSH4 MSL1 MSL2 MSMB MSMO1 MSRB1 MST1R MTAP MTCH1 MTCP1 MTERF3 MTF1 MTF2 MTFR1 MTFR1L MTHFD1 MTHFD2 MTHFD2L MTHFR MTHFSD MTM1 MTMR1 MTMR10 MTMR14 MTMR2
MTMR3 MTMR9 MTO1 MTOR MTPAP MTREX MTSS1 MTSS2 MVP MXD1 MXD4 MXI1 MYBBP1A MYBL1 MYBL2 MYC MYCBP2 MYCL MYH1 MYL9 MYNN MYO10 MYO1G MYO9A MYSM1
N4BP1 NAA10 NAA15 NAA25 NAA30 NAA35 NAA60 NAB2 NABP1 NABP2 NACA NACC1 NAGA NAGLU NAGPA NALF2 NAMPT NAP1L1 NAPA NAPG NASP NAV3 NAXE NBEAL1 NBEAL2
NBL1 NBN NCAM1 NCAPD2 NCAPD3 NCAPG2 NCAPH NCBP1 NCBP2 NCBP3 NCF4 NCK1 NCKAP5L NCKIPSD NCL NCOA2 NCOA4 NCOA5 NCOA6 NCOA7 NCOR2 NCS1 NDC1 NDEL1 NDFIP2
NDST2 NDUFA10 NDUFA12 NDUFA8 NDUFA9 NDUFAB1 NDUFAF1 NDUFAF3 NDUFB2 NDUFB4 NDUFB5 NDUFB6 NDUFB9 NDUFS2 NDUFS4 NDUFS5 NDUFS7 NDUFV3 NECAP2 NEDD1 NEDD4L NEDD8 NEK4 NEK6 NEK7
NEK9 NELFB NELFE NEMF NES NEU1 NEURL1 NF1 NFASC NFATC2IP NFIL3 NFKB1 NFKBIA NFKBIE NFKBIL1 NFKBIZ NFS1 NFX1 NFYB NFYC NGEF NGLY1 NHEJ1 NHERF1 NHERF2
NHS NHSL3 NIBAN2 NICN1 NID1 NIF3L1 NIFK NIN NIPAL3 NIPBL NIPSNAP1 NIT1 NIT2 NKAPD1 NKD1 NKTR NLK NLRC5 NLRP12 NLRP3 NMD3 NME4 NME6 NMI NMNAT1
NNAT NNT NOC3L NOC4L NOL11 NOL12 NOL3 NOL4L NOL6 NOLC1 NOM1 NONO NOP10 NOP2 NOP53 NOPCHAP1 NOS2 NOTCH4 NOVA2 NPEPL1 NPEPPS NPPC NPR1 NPRL3 NPTX1
NPW NQO1 NQO2 NR1D2 NR1H2 NR1I2 NR2C1 NR2C2 NR2C2AP NR3C1 NR4A3 NRBF2 NRBP1 NRDC NREP NRM NRP1 NRROS NRSN2 NSD2 NSDHL NSF NSFL1C NSL1 NSMCE4A
NSUN2 NSUN3 NSUN4 NT5C NT5DC1 NT5DC2 NTAQ1 NTN1 NTN5 NUAK1 NUB1 NUBP1 NUCB1 NUDC NUDCD1 NUDT21 NUDT7 NUMA1 NUP133 NUP153 NUP155 NUP188 NUP205 NUP210 NUP214
NUP42 NUP43 NUP50 NUP54 NUP62 NUP85 NUP98 NUS1 NUTF2 NXF1 NXN NXPE3 NXT1 NYAP2 OAF OAS1 OAT OBI1 OBSL1 OCRL OCSTAMP ODF2 OFD1 OGA OGDH
OGFOD1 OGFOD2 OGFOD3 OGFRL1 OGT OIP5 OLFM1 OLR1 OPA1 OPHN1 ORAI1 ORAI2 ORAI3 ORC1 ORC3 ORC4 ORC6 ORMDL1 ORMDL2 ORMDL3 OSBPL1A OSCAR OSGIN2 OSMR OSTC
OSTF1 OTUD4 OTUD5 OTUD6B OTULIN OTULINL OXCT1 OXR1 OXSR1 P2RX1 P2RX4 P2RX5 P2RX7 P3H1 PA2G4 PABIR2 PABPC1L PABPC4 PABPN1L PACS1 PACSIN2 PADI2 PAF1 PAFAH1B1 PAFAH1B2
PAFAH2 PAK6 PALS1 PAN2 PAN3 PANK2 PANK3 PANK4 PAPOLG PAPPA PAQR9 PARD3B PARG PARK7 PARL PARN PARP1 PARP11 PARP12 PARP16 PARP2 PARP3 PARP4 PARP8 PARS2
PARVA PARVB PARVG PATZ1 PAX2 PAXBP1 PBXIP1 PCBD1 PCBP4 PCCB PCF11 PCGF2 PCGF5 PCIF1 PCK1 PCK2 PCM1 PCMT1 PCNX1 PCOLCE PCSK1N PCSK5 PCSK6 PCSK7 PCYT1A
PDAP1 PDCD11 PDCD5 PDCD7 PDCL PDCL3 PDE12 PDE4B PDE4D PDE6D PDGFC PDIA4 PDIK1L PDK1 PDK3 PDLIM5 PDP1 PDPK1 PDPR PDS5B PDSS1 PDSS2 PDXK PDZD8 PEAK1
PEBP1 PECAM1 PECR PEDS1 PEF1 PEG3 PELO PEMT PES1 PEX1 PEX11A PEX13 PEX14 PEX2 PEX5 PEX6 PFAS PFKFB2 PFKFB4 PFKL PGAM5 PGAP1 PGAP3 PGAP6 PGLYRP1
PGM1 PGM2 PGM2L1 PGP PGRMC1 PGS1 PHACTR3 PHB1 PHB2 PHC3 PHETA1 PHF12 PHF19 PHF2 PHF23 PHIP PHKA1 PHKA2 PHLPP1 PHRF1 PI4KA PI4KB PIAS3 PIAS4 PIGA
PIGC PIGH PIGN PIGO PIGP PIGT PIGV PIGZ PIH1D1 PIK3CD PIK3IP1 PIK3R5 PIKFYVE PILRA PIM1 PINX1 PIP4K2A PIP4K2B PIP4P1 PIP5KL1 PIR PISD PITPNA PITPNM2 PITPNM3
PITRM1 PJA2 PKIB PKIG PKN2 PLA2G2C PLA2G2D PLA2G3 PLAA PLAGL1 PLAU PLAUR PLCB1 PLCB2 PLCD1 PLCG2 PLD1 PLD2 PLEC PLEK PLEKHA1 PLEKHA2 PLEKHA3 PLEKHA8 PLEKHF1
PLEKHG2 PLEKHM1 PLEKHM2 PLEKHM3 PLEKHO2 PLIN1 PLIN2 PLIN3 PLK1 PLK2 PLK3 PLK4 PLOD1 PLOD3 PLPBP PLPP1 PLPP4 PLPP5 PLPP6 PLS3 PLSCR4 PLXNA1 PLXNA4 PLXNB3 PLXND1
PML PMPCB PNISR PNO1 PNOC PNP PNPLA2 PNPO PNRC1 POC1B POFUT2 POFUT4 POGK POGLUT3 POGZ POLB POLD2 POLD3 POLDIP2 POLE POLE3 POLG POLH POLR1A POLR1B
POLR1D POLR1H POLR2A POLR2B POLR2C POLR2H POLR2M POLR3A POLR3C POLR3D POLR3F POLR3GL POLR3K POM121C POMT1 POMT2 PON2 POP5 POP7 POPDC1 POPDC2 POPDC3 POT1 POU2F1 PPARGC1A
PPCS PPHLN1 PPIE PPIG PPIH PPIL1 PPIL2 PPIL4 PPIP5K1 PPM1A PPM1B PPM1F PPM1G PPM1J PPM1M PPME1 PPP1R10 PPP1R12B PPP1R12C PPP1R15A PPP1R15B PPP1R3C PPP1R3D PPP1R7 PPP1R8
PPP1R9B PPP2CB PPP2R2A PPP2R5A PPP2R5C PPP3CB PPP3R1 PPP4R2 PPP4R3A PPP6R1 PPRC1 PPT2 PPTC7 PPWD1 PRAP1 PRCC PRDM1 PRDM4 PRDX3 PREB PRELID3B PREP PREX1 PRICKLE2 PRIM2
PRIMA1 PRKAA1 PRKAB1 PRKAG1 PRKAR1A PRKAR2B PRKCA PRKCE PRKCH PRKCI PRKD3 PRM1 PRMT1 PRMT2 PRMT5 PRMT9 PRNP PRP4K PRPF39 PRPF4 PRPF40A PRPF6 PRPS1 PRPSAP2 PRR13
PRR14L PRR30 PRRG1 PRRT1 PRRT3 PRRX2 PRSS55 PRSS57 PRTFDC1 PRUNE1 PRXL2C PSKH1 PSMA3 PSMA5 PSMB3 PSMB7 PSMB9 PSMC1 PSMC2 PSMC5 PSMD1 PSMD10 PSMD11 PSMD12 PSMD14
PSMD3 PSMD6 PSMD7 PSMD8 PSMD9 PSME2 PSME4 PSPC1 PTAR1 PTCD3 PTCH1 PTEN PTGES PTGES2 PTGIS PTGR1 PTK2B PTPN1 PTPN11 PTPN13 PTPN18 PTPN23 PTPN9 PTPRA PTPRE
PTPRJ PTPRK PTPRO PTRH1 PTRH2 PTTG1IP PUF60 PUM1 PUM2 PUM3 PUS1 PUS10 PUS3 PUS7 PWP1 PWWP3A PXDC1 PXMP4 PYCR2 PYGO1 PYROXD2 PYURF QPCT QPCTL QPRT
QRICH1 QTMAN R3HDM1 RAB11A RAB11FIP1 RAB11FIP2 RAB11FIP4 RAB15 RAB18 RAB22A RAB29 RAB2A RAB30 RAB35 RAB3D RAB3GAP1 RAB3GAP2 RAB40B RAB4A RAB6A RAB7B RAB8B RAB9A RABAC1 RABEP1
RABGAP1L RABGEF1 RABGGTA RABL6 RAC2 RACGAP1 RAD18 RAD21 RAD51AP1 RAD54B RADIL RAI14 RALA RALGAPA1 RALGDS RALY RAMP2 RAN RANBP1 RANBP10 RANBP6 RANBP9 RANGAP1 RAP1GAP2 RAP1GDS1
RAP2C RAPGEF1 RAPGEF2 RARA RARRES2 RARS1 RASA2 RASA3 RASAL2 RASGEF1B RASGRP1 RASGRP3 RASGRP4 RASSF2 RASSF4 RASSF8 RB1 RB1CC1 RBBP5 RBBP6 RBBP7 RBBP9 RBCK1 RBKS RBL1
RBL2 RBM10 RBM15 RBM15B RBM17 RBM18 RBM19 RBM22 RBM26 RBM27 RBM38 RBM42 RBM48 RBM5 RBM6 RBM7 RBM8A RBMS2 RBSN RC3H1 RC3H2 RCAN1 RCBTB1 RCBTB2 RCN2
RCOR1 RCOR3 RDH11 RDX RECQL5 REEP3 REL RELCH RELL1 RELT RENBP REPIN1 REPS1 RER1 RERE REST RET RETREG1 RETREG2 RETREG3 RETSAT REV3L REXO2 REXO5 RFC2
RFC3 RFC4 RFC5 RFK RFTN1 RFWD3 RFX1 RFX5 RFX7 RGCC RGL2 RGMA RGS1 RGS10 RGS16 RGS17 RGS2 RHBDD1 RHCG RHEB RHNO1 RHOA RHOB RHOH RHOT1
RHPN2 RIC1 RIC3 RIC8B RICTOR RIDA RIF1 RILPL1 RIN3 RING1 RINL RIOK3 RIPK1 RIPK2 RIPK3 RIPOR1 RIT1 RITA1 RLF RLIM RMDN1 RMI1 RMI2 RMND5A RMP64
RNASE1 RNASEH2B RNASEK RND3 RNF10 RNF103 RNF11 RNF111 RNF114 RNF115 RNF121 RNF122 RNF123 RNF125 RNF135 RNF139 RNF141 RNF144A RNF144B RNF145 RNF146 RNF149 RNF150 RNF167 RNF170
RNF181 RNF19A RNF2 RNF217 RNF224 RNF26 RNF40 RNF41 RNF44 RNF5 RNF6 RNF7 RNFT2 RNGTT RNPEPL1 ROCK1 ROCK2 ROGDI RORA RPA1 RPA3 RPAP2 RPE RPF2 RPL10A
RPL13A RPL14 RPL21 RPL24 RPL27A RPL3 RPL32 RPL34 RPL35 RPL39 RPL6 RPL7 RPLP1 RPP25L RPP30 RPP38 RPP40 RPRD1B RPRD2 RPS11 RPS18 RPS2 RPS23 RPS25 RPS27
RPS6KA3 RPS6KB1 RPS6KC1 RPS7 RPS8 RPS9 RPTOR RPUSD3 RRAGC RRAGD RRAS RRBP1 RRM2 RRM2B RRP15 RRP1B RRP9 RRS1 RSC1A1 RSF1 RSL1D1 RSPRY1 RSRC2 RTCA RTF1
RTF2 RTL1 RTL6 RTN4R RUFY2 RUFY3 RUNX1 RUNX3 RUSC2 RUVBL1 RWDD2A RWDD4 RXRB RYBP RYK S100A10 S100A4 S1PR3 SACK1A SACM1L SAMD4B SAMD8 SAMSN1 SAP130 SAP30BP
SAP30L SAR1A SARAF SARM1 SARS1 SASH1 SASH3 SBDS SBF1 SBNO1 SBNO2 SC5D SCAF11 SCAF4 SCAF8 SCAMP5 SCAND1 SCAPER SCARA3 SCART1 SCD5 SCFD1 SCFD2 SCLY SCMH1
SCN8A SCNM1 SCNN1A SCO1 SCO2 SCRN3 SCYL2 SCYL3 SDC1 SDC3 SDC4 SDE2 SDF2 SDF4 SDK1 SEC11A SEC11C SEC14L1 SEC22C SEC23A SEC23B SEC23IP SEC24B SEC24C SEC24D
SEC61A1 SEC61A2 SEC61B SEC62 SEC63 SECISBP2 SECISBP2L SELENON SELENOO SELENOS SELENOT SELL SELP SEM1 SEMA3C SEMA4A SEMA4D SEMA4F SEMA7A SENP1 SENP3 SENP5 SEPTIN2 SEPTIN7 SEPTIN9
SERAC1 SERBP1 SERINC3 SERPINB1 SERPINB8 SERPINB9 SERPINE1 SERPINE2 SERTAD1 SERTAD2 SERTAD3 SESN1 SESN2 SESN3 SESTD1 SET SETBP1 SETD1B SETD2 SETD5 SETD7 SETDB2 SETX SF3B4 SF3B6
SFMBT2 SFRP1 SFXN3 SFXN4 SFXN5 SGF29 SGMS1 SGPP1 SH2B3 SH2D6 SH3BP5L SH3GLB2 SH3KBP1 SH3YL1 SHANK1 SHC1 SHISA5 SHISA9 SHQ1 SHTN1 SIAE SIDT2 SIGIRR SIGLEC5 SIK3
SIKE1 SIN3A SIRAL2 SKA2 SKAP2 SKIC2 SKIC8 SKIL SKOR2 SKP2 SLA-6 SLA-DMB SLA2 SLAMF9 SLC10A7 SLC11A1 SLC12A5 SLC12A6 SLC12A7 SLC12A9 SLC16A1 SLC16A13 SLC16A14 SLC16A5 SLC16A6
SLC17A5 SLC18A1 SLC18B1 SLC19A2 SLC1A5 SLC22A15 SLC22A17 SLC22A23 SLC25A1 SLC25A11 SLC25A13 SLC25A16 SLC25A17 SLC25A24 SLC25A26 SLC25A28 SLC25A29 SLC25A35 SLC25A36 SLC25A4 SLC26A6 SLC27A4 SLC29A3 SLC2A4 SLC2A6
SLC2A8 SLC30A1 SLC30A4 SLC30A5 SLC30A7 SLC30A9 SLC31A2 SLC33A1 SLC33A2 SLC35A2 SLC35A3 SLC35A5 SLC35B1 SLC35B2 SLC35B3 SLC35B4 SLC35D1 SLC35E3 SLC35E4 SLC35F5 SLC35F6 SLC35H1 SLC36A1 SLC36A4 SLC37A1
SLC37A4 SLC38A2 SLC38A5 SLC39A1 SLC39A11 SLC39A6 SLC39A8 SLC39A9 SLC41A1 SLC41A2 SLC41A3 SLC43A2 SLC44A1 SLC45A3 SLC45A4 SLC46A2 SLC49A3 SLC4A4 SLC4A7 SLC50A1 SLC52A2 SLC5A2 SLC5A6 SLC5A9 SLC60A1
SLC61A1 SLC66A1 SLC66A2 SLC66A3 SLC68A1 SLC6A17 SLC71A1 SLC75A1 SLC7A9 SLC8A1 SLC8A2 SLC9A1 SLC9A6 SLC9A7 SLC9A8 SLC9A9 SLC9B2 SLCO3A1 SLIRP SLMAP SMAD2 SMAD4 SMAP1 SMARCA2 SMARCA4
SMARCAD1 SMARCAL1 SMARCB1 SMARCC1 SMARCC2 SMARCD1 SMARCD2 SMC1A SMC2 SMC3 SMC4 SMC6 SMG5 SMG7 SMIM15 SMN1 SMNDC1 SMPD1 SMPD2 SMPD3 SMPD4 SMPDL3B SMS SMTN SMU1
SMURF1 SMYD2 SMYD5 SNAP23 SNAP29 SNAPC3 SND1 SNF8 SNORC SNRK SNRNP200 SNRNP40 SNRPA SNRPA1 SNRPD2 SNRPG SNTB1 SNW1 SNX1 SNX11 SNX13 SNX14 SNX18 SNX19 SNX2
SNX20 SNX27 SNX29 SNX3 SNX30 SNX5 SNX7 SNX9 SOAT1 SOCS3 SOCS4 SOCS5 SOCS6 SOCS7 SOD3 SORBS3 SORCS2 SORT1 SOS1 SOS2 SOX13 SOX17 SP1 SP110 SP2
SP3 SPAG1 SPAG5 SPAG9 SPAST SPATS2 SPATS2L SPCS1 SPCS3 SPECC1L SPG11 SPG21 SPG7 SPHK1 SPINT2 SPNS1 SPNS2 SPOP SPOPL SPPL2A SPPL3 SPRED1 SPRED2 SPRYD7 SPTAN1
SPTLC1 SRBD1 SRC SRCAP SRD5A1 SREBF2 SREK1IP1 SRF SRGAP1 SRGAP2 SRP54 SRP68 SRP72 SRP9 SRPRB SRPX SRRD SRRT SRSF10 SRSF11 SRSF2 SRSF3 SRSF4 SRSF5 SRSF6
SRSF7 SRSF9 SRXN1 SS18 SS18L2 SSB SSBP1 SSBP4 ssc-miR-1249 ssc-miR-150 ssc-miR-181d-5p ssc-miR-199b-5p ssc-miR-202-5p ssc-miR-30a-5p ssc-miR-455-3p ssc-miR-769-3p SSH1 SSH3 SSR1 SSR3 SSR4 SSTR5 SSU72 ST13 ST14
